Organism: Homo sapiens
Source: DGIdb

Targets (15):
- MAPK11 (mitogen-activated protein kinase 11): inhibitor; GuideToPharmacology, TdgClinicalTrial
- MAPK13 (mitogen-activated protein kinase 13): TdgClinicalTrial
- KDR (kinase insert domain receptor): TdgClinicalTrial
- HCK (HCK proto-oncogene, Src family tyrosine kinase): inhibitor; GuideToPharmacology
- ABL2 (ABL proto-oncogene 2, non-receptor tyrosine kinase): inhibitor; GuideToPharmacology
- FLT1 (fms related receptor tyrosine kinase 1): inhibitor; GuideToPharmacology
- ABL1 (ABL proto-oncogene 1, non-receptor tyrosine kinase): inhibitor; GuideToPharmacology, TdgClinicalTrial
- FYN (FYN proto-oncogene, Src family tyrosine kinase): inhibitor; GuideToPharmacology
- FLT4 (fms related receptor tyrosine kinase 4): inhibitor; GuideToPharmacology
- MAPK14 (mitogen-activated protein kinase 14): inhibitor; ChEMBL, GuideToPharmacology, TdgClinicalTrial
- MINK1 (misshapen like kinase 1): inhibitor; GuideToPharmacology
- MAPK12 (mitogen-activated protein kinase 12): TdgClinicalTrial
- TEK (TEK receptor tyrosine kinase): inhibitor; ChEMBL, GuideToPharmacology, TdgClinicalTrial
- LYN (LYN proto-oncogene, Src family tyrosine kinase): inhibitor; GuideToPharmacology
- FGFR1 (fibroblast growth factor receptor 1): inhibitor; GuideToPharmacology

Compound: PEXMETINIB
